Organism: Homo sapiens
Source: Rat Genome Database disease ontology annotations
Further genes annotated only to more specific terms: 8571
Evidence codes: IAGP association of genotype and phenotype; IEP expression pattern; ISO sequence orthology

Genes annotated directly (6):
- MRE11 (MRE11 double strand break repair nuclease): IAGP from ClinVar PMID:16199547
- MIR422A (microRNA 422a): severity, IEP PMID:28938536
- MAPK1 (mitogen-activated protein kinase 1): disease progression, IEP PMID:28992617
- MIR21 (microRNA 21): ameliorates, ISO PMID:20956945
- MYC (MYC proto-oncogene, bHLH transcription factor): ISO PMID:25246276
- CDH16 (cadherin 16): IEP PMID:22028439

Disease: thyroid cancer
An endocrine gland cancer located in the thyroid gland located in the neck below the thyroid cartilage.
Identifier: DOID:1781
Synonyms: cancer of the thyroid; cancer of thyroid; malignant neoplasm of thyroid gland; malignant tumour of thyroid gland; thyroid cancers; thyroid gland cancer
Parent terms: is a endocrine gland cancer; is a Thyroid Neoplasms
Child terms with annotated genes: thyroid gland carcinoma (8572); Follicular Thyroid Cancer (9)
